CD14 monocyte, blood pelvis
Homo sapiens, Human Reference Atlas ASCT+B tables

Located in: Blood
Organ: blood pelvis

Gene markers (6):
- FCN1 (ficolin 1)
- S100A8 (S100 calcium binding protein A8)
- CST3 (cystatin C)
- S100A9 (S100 calcium binding protein A9)
- VCAN (versican)
- CD14 (CD14 molecule)

Protein markers (10):
- CD16-/lo
- CCR2+
- CD62L+
- CD36+
- CD3-
- CD14+
- CD64+
- CD11c+
- CD19-
- CD56+
